GO term: mitotic recombination
Species: Macaca mulatta
Database: Gene Ontology annotations
Description: The exchange, reciprocal or nonreciprocal, of genetic material between one DNA molecule and a homologous DNA region that occurs during mitotic cell cycles.
Identifier: GO:0006312
Parent terms: is a DNA recombination
Child terms with annotated genes: telomere maintenance via recombination (11); resolution of mitotic recombination intermediates (4)
Aspect: biological process
Evidence codes: IBA biological aspect of ancestor; IEA electronic annotation

Genes annotated directly (1):
- ERCC1 (ERCC excision repair 1, endonuclease non-catalytic subunit): involved in, IEA; IBA

Genes annotated directly: involved in, IBA (5):
ERCC4, MSH2, MSH3, RAD51, RAD52

Further genes annotated to more specific terms (11):
- BRCA2 (BRCA2 DNA repair associated)
- EME1 (essential meiotic structure-specific endonuclease 1)
- GEN1 (GEN1 Holliday junction 5' flap endonuclease)
- MUS81 (MUS81 structure-specific endonuclease subunit)
- NSMCE2 (NSE2 (MMS21) homolog, SMC5-SMC6 complex SUMO ligase)
- RAD50 (RAD50 double strand break repair protein)
- RAD51C (RAD51 paralog C)
- SMC6 (structural maintenance of chromosomes 6)
- TEP1 (telomerase associated protein 1)
- XRCC1 (X-ray repair cross complementing 1)
- XRCC3 (X-ray repair cross complementing 3)
